Organism: Homo sapiens
Source: Harmonizome dataset COSMIC Cell Line Gene CNV Profiles
Set type: cell line
Association: gene-cell line associations by copy number variation of gene across cell lines
Measurement: copy number variation by microarray

Low copy number (1):
MRGPRX1

Gene list: NCI-H128
Small cell lung cancer cell line. (BRENDA Tissue and Enzyme Source Ontology, BTO_0003025)
